Organism: Homo sapiens
Source: Human Phenotype Ontology gene annotations

Genes with this phenotype in their diseases (23):
- ATPAF2 (ATP synthase mitochondrial F1 complex assembly factor 2): mitochondrial complex V (ATP synthase) deficiency, nuclear type 1 (OMIM:604273, 1/1)
- RACGAP1 (Rac GTPase activating protein 1): Congenital dyserythropoietic anemia type III (ORPHA:98870, very frequent)
- RPS14 (ribosomal protein S14): Myelodysplastic syndrome associated with isolated del(5q) chromosome abnormality (ORPHA:86841, occasional)
- CDIN1 (CDAN1 interacting nuclease 1): congenital dyserythropoietic anemia type type 1B (OMIM:615631)
- KLF1 (KLF transcription factor 1): anemia, congenital dyserythropoietic, type IVa (OMIM:613673, 2/2); congenital dyserythropoietic anemia type IVb (OMIM:620969, 1/1)
- RHCE (Rh blood group CcEe antigens): Rh-Null Disease, Amorph Type (OMIM:617970); Rh deficiency syndrome (ORPHA:71275, occasional)
- CASK (calcium/calmodulin dependent serine protein kinase): anemia, nonspherocytic hemolytic, due to G6PD deficiency (OMIM:300908)
- FLT3LG (fms related receptor tyrosine kinase 3 ligand): immunodeficiency 125 (OMIM:620926, 2/2)
- RHD (Rh blood group D antigen): Rh deficiency syndrome (ORPHA:71275, occasional)
- UROS (uroporphyrinogen III synthase): Congenital erythropoietic porphyria (ORPHA:79277, occasional)
- GATA1 (GATA binding protein 1): X-linked dyserythropoietic anemia (OMIM:300835, 8/8); Thrombocytopenia with congenital dyserythropoietic anemia (ORPHA:67044, very frequent); Congenital erythropoietic porphyria (ORPHA:79277, occasional)
- ABCB7 (ATP binding cassette subfamily B member 7): X-linked sideroblastic anemia with ataxia (OMIM:301310, 3/3); X-linked sideroblastic anemia and spinocerebellar ataxia (ORPHA:2802, frequent)
- TMPRSS6 (transmembrane serine protease 6): IRIDA syndrome (OMIM:206200)
- CDAN1 (codanin 1): anemia, congenital dyserythropoietic, type 1a (OMIM:224120)
- RHAG (Rh associated glycoprotein): Overhydrated hereditary stomatocytosis (ORPHA:3203, occasional); Rh deficiency syndrome (ORPHA:71275, occasional)
- HBB (hemoglobin subunit beta): Unstable beta globin chain variant disease (ORPHA:231226, frequent)
- KIF23 (kinesin family member 23): Congenital dyserythropoietic anemia type III (ORPHA:98870, very frequent)
- GLRX5 (glutaredoxin 5): sideroblastic anemia 3 (OMIM:616860)
- DOCK11 (dedicator of cytokinesis 11): autoinflammatory disease, multisystem, with immune dysregulation, X-linked (OMIM:301109, 4/4)
- PKLR (pyruvate kinase L/R): Hemolytic anemia due to red cell pyruvate kinase deficiency (ORPHA:766, occasional)
- G6PD (glucose-6-phosphate dehydrogenase): anemia, nonspherocytic hemolytic, due to G6PD deficiency (OMIM:300908)
- TRNT1 (tRNA nucleotidyl transferase 1): retinitis pigmentosa and erythrocytic microcytosis (OMIM:616959, 2/3)
- UMPS (uridine monophosphate synthetase): orotic aciduria (OMIM:258900)

Phenotype: Anisocytosis
Abnormally increased variability in the size of erythrocytes.
Identifier: HP:0011273
Synonyms: Unequal size of red blood cells
Parent terms: is a Abnormal erythrocyte morphology
